Compound: Racefenicol
Species: Homo sapiens
Database: DSigDB
Evidence: text mining of abstracts

Genes named with it (1):
- KSR1 (kinase suppressor of ras 1): PMID 21500368, 23194530, 23063258, 21190806, 24139632, 20800727
